Phenotype: metathoracic tibial preapical bristle
Species: Drosophila melanogaster
Database: FlyBase phenotype annotations (phenotypic class, or the anatomical structure affected)
Description: Longer and thicker bristle in the anterior compartment, on the dorsal distal region of the metathoracic tibia, near the joint with the first tarsal segment.
Identifier: FBbt:00004448
Parent terms: is a microchaeta; is a metathoracic leg mechanosensory bristle; part of metathoracic tibia

Genes whose perturbation gives this phenotype (1):
- Ubx (Ultrabithorax): Ubx<1> (somatic clone) PMID:12000797
